gga-miR-12237-5p
Gallus gallus, miRDB v6.0

Method: targets predicted by MirTarget, scored from 50 to 100; a score above 80 is most likely real

Predicted targets, score 80 to 90 (1):
OMG
